# Autoimmune hemolytic anemia

Organism: Homo sapiens
Source: Enrichr library Rare Diseases GeneRIF ARCHS4 Predictions
Set type: genes associated with a disease
Resource: https://www.ncbi.nlm.nih.gov/gene/about-generif

Genes (200):
ABTB1, ACSL1, ADA2, ADAM8, ADCY7, ADGRE2, ADGRE5, AKNA, ALOX5, AOAH, AP5B1, APBB1IP, APOBR, APOL6, AQP9, ARAP1, ARHGAP25, ARHGAP27, ARHGAP30, ARHGAP4, ARHGAP45, ARHGAP9, ARHGEF1, ARRB2, BCL3,
BTN3A1, C5AR1, CASP4, CCDC88B, CCR1, CCR5, CD37, CD4, CD53, CDC42SE1, CFP, CORO1A, CSF2RB, CSK, CTSS, CYBA, CYBB, CYTH1, CYTH4, DOCK2, DOCK8, DOK3, DPEP2, EFHD2, EHBP1L1,
EHD1, ELF4, EVI2B, FCGRT, FERMT3, FGD3, FGR, FMNL1, FPR1, FPR2, GBP2, GMIP, GNAI2, GPSM3, GRK2, HCK, HCLS1, HK3, HLA-A, HLA-B, HLA-C, HLA-E, ICAM3, IKZF1, IL10RA,
IL17RA, IL4R, IL6R, IRF1, IRF5, IRF9, ITGAM, ITGAX, JAK3, KLF13, LAPTM5, LCP1, LCP2, LGALS9, LILRA5, LILRA6, LILRB1, LILRB2, LILRB3, LITAF, LRRC25, LSP1, LYN, MAN2B1, MGAT1,
MOB3A, MPEG1, MX2, MYD88, MYO1F, MYO1G, MYO9B, NADK, NBEAL2, NCF1, NCF1B, NCF1C, NCF2, NCF4, NCKAP1L, NFAM1, NFKB2, NINJ1, NLRC5, NOD2, NPL, OSCAR, PARP10, PARP14, PARVG,
PIK3AP1, PIK3CD, PIK3R5, PILRA, PLCB2, PLEKHO2, PPM1M, PPP1R18, PRKCD, PSD4, PSTPIP1, PTAFR, PTK2B, PTPN6, PTPRC, RAC2, RASAL3, RASSF5, RELB, RHOG, RIN3, RIPOR2, RNF149, RNF19B, RPS6KA1,
SASH3, SBNO2, SECTM1, SELPLG, SH3BP1, SIGLEC14, SIGLEC5, SIGLEC9, SIPA1, SIRPB1, SIRPB2, SLC15A3, SLC43A2, SMAP2, SP110, SPI1, SQOR, STAT5B, STAT6, STK40, STX11, STXBP2, SUN2, SYK, TAGAP,
TAP1, TBXAS1, TCIRG1, TEP1, TFEB, THEMIS2, TLR2, TLR4, TLR8, TMEM127, TNFAIP2, TNFRSF14, TNFRSF1B, TNIP1, TRIM22, TRIM25, TYK2, TYMP, UNC93B1, VASP, VAV1, VSIR, WAS, WIPF1, ZDHHC18
